Gene list: NUMA1
Organism: Homo sapiens
Source: Harmonizome dataset MSigDB Cancer Gene Co-expression Modules
Set type: co-expressed gene
Association: gene-gene associations by co-expression of genes across collections of microarray samples
Measurement: gene expression by microarray or RNA-seq
nuclear mitotic apparatus protein 1. This gene encodes a large protein that forms a structural component of the nuclear matrix. The encoded protein interacts with microtubules and plays a role in the formation and organization of the mitotic spindle during cell division. Chromosomal translocation of this gene with the RARA (retinoic acid receptor, alpha) gene on chromosome 17 have been detected in patients with acute promyelocytic leukemia. Alternative splicing results in multiple transcript variants. [provided by RefSeq, Nov 2013] (NCBI Entrez Gene Database, 4926)
Link: http://www.broadinstitute.org/gsea/msigdb/cards/GCM_NUMA1

Genes (55):
ABHD16A, ANKRA2, ASB7, BAHD1, BAZ2A, C1orf52, CFAP298, CHD9, CIZ1, COMMD9, COQ10A, CRAMP1, DDI2, DHX36, GORASP1, KDM3B, KMT2A, LEMD3, MED17, METTL17, MOB4, MORF4L1, MSL1, MTMR4, MTMR7,
NF2, NUCKS1, NUMA1, POGZ, PRDM4, PRPF8, PRRC2B, RNF41, RPL7L1, SAFB, SAMD4B, SAP130, SEC22C, SH2B1, SIN3A, SNRNP200, SPTLC1, TAF9B, TBC1D10B, TEX261, THUMPD1, TMEM245, TNPO2, TRAPPC14, TTC17,
UPF3A, VPS26B, WDR6, WDR73, ZNF512
